# deterioration

Organism: Homo sapiens
Source: Harmonizome dataset GeneRIF Biological Term Annotations
Set type: biological term
Association: gene-biological term associations from literature-supported statements describing functions of genes
Measurement: association by literature curation

Genes (73):
HLA-DRB1 PLN ENPP1 STH ENG IL6 NOS1 AVP CRP IL12B SERPINE1 AKR1B1 KLK14 NOS3 GCDH TNFRSF1A KLK1 IL1A VNN1 GRN APP MMP9 ADORA2B EDN1 TTTY4
IL11 MMP13 SCN1A SERPINF1 HP YAP1 PPARGC1A LMNA IL18 LEP APOE AGT TP53 TNFRSF11B MYH9 SMAD3 MTOR INS SMAD4 FN1 TNFRSF8 SERPINA1 CHAT C9orf72 ACE
ADIPOQ SLC19A1 COMT NAIP CLN5 TGFB1 AGTR1 NT5DC1 ADRB2 DKK1 MIR34A SLC6A1 GDF15 PSEN1 HAMP CYP46A1 ZFYVE26 NPPB KL CD28 LIFR NAMPT PTH
